# EPM2A

Organism: Homo sapiens
Source: Harmonizome dataset NURSA Protein-Protein Interactions
Set type: interacting protein
Association: protein-protein associations by co-occurrence of proteins in complexes recovered using IP-MS
Measurement: protein complex by immuno-precipitation followed by mass spectrometry

epilepsy, progressive myoclonus type 2A, Lafora disease (laforin). This gene encodes a dual-specificity phosphatase that associates with polyribosomes. The encoded protein may be involved in the regulation of glycogen metabolism. Mutations in this gene have been associated with myoclonic epilepsy of Lafora. Alternative splicing results in multiple transcript variants. [provided by RefSeq, Jul 2008] (NCBI Entrez Gene Database, 7957)

Genes (1):
- MAP4K4 (mitogen-activated protein kinase kinase kinase kinase 4)

Link: http://www.ncbi.nlm.nih.gov/gene/7957
